Organism: Homo sapiens
Source: DGIdb

Targets (4):
- CACNA1C (calcium voltage-gated channel subunit alpha1 C): TdgClinicalTrial
- CACNA1D (calcium voltage-gated channel subunit alpha1 D): TdgClinicalTrial
- CACNA1F (calcium voltage-gated channel subunit alpha1 F): TdgClinicalTrial
- CACNA1S (calcium voltage-gated channel subunit alpha1 S): TdgClinicalTrial

Compound: MEM 1003
